Pathway: PID_FANCONI_PATHWAY
Species: Rattus norvegicus
Database: MSigDB C2, Enrichment Map gene sets
Note: members projected from human orthologs

Genes (36):
Atm, Atr, Atrip, Brca1, Brca2, Brip1, Chek1, Faap100, Faap24, Fan1, Fancb, Fancc, Fancd2, Fancg, Fancl, Fbxw11, H2ax, Hes1, Hus1, Mre11, Nbn, Palb2, Rad1, Rad17, Rad50,
Rfc2, Rfc3, Rfc4, Rfc5, Rmi1, Rpa2, Sspo, Topbp1, Ube2t, Usp1, Wdr48
